Organism: Homo sapiens
Source: ChEA3 tissue library, cervix
Content: genes co-expressed with the factor in samples of this tissue

Co-expressed genes (300):
MLIP, PRICKLE1, KCNQ2, ZNF608, CXXC4, SALL2, AC010731.4, ATP6V0E2, SMO, TSPAN33, TP53TG3, AC090774.2, APBB2, KCNJ4, HHIP, CYP4F22, RP11-746M1.2, RP11-344E13.1, RP11-566K19.5, GS1-600G8.4, RP11-146E13.5, TTC3P1, SOX5, HOXB2, ATXN3L,
MAPK8IP1, GRIK3, RFPL2, ERICH2, ENHO, LRRC4B, HOXB4, PPP1R1A, RP11-241I20.4, SNRPCP3, FAM184A, GRIA2, KIF5A, RP11-554D14.4, SLC22A31, CNTFR, KCNC1, FGFR3P5, RP11-404K5.1, SEPTIN3, MOCS1, MFAP3L, UNC119B, ERICH3, MMRN1,
TMEM98, RP11-318K12.3, CA8, GRID2, RP11-704M14.2, BACH2, ZSCAN1, RGS5, TNNI3K, ISL1, TOX, RP11-611L7.2, BRWD1P2, SOX8, RP11-763B22.7, CPSF1P1, TP53TG3D, NMD3P1, GALNT11, KCNH2, SPDYE12, CACNA1H, VASH1, ZNF853, SELENON,
TET1, RAB39B, AC027612.6, PPP1R3A, HSPA12B, LRRC8B, RHOXF1P3, RP11-203P23.2, ENTREP2, TMEM179, RP11-129H15.1, CH17-13I23.3, AC092013.1, AMD1P1, SPEM1, GRPR, ARHGEF25, SYT3, ZNF32, IGHV2OR16-5, NRG2, RP5-1033K19.2, SERTM2, KCNJ8, SLC24A3,
MRGPRF, PCBP3, OR8A1, HMGB3P18, ZCCHC12, RP11-510P12.1, VN1R40P, RP11-191H23.1, USP44, NALF2, USP17L1, GOLGA8VP, AC244489.1, AC136612.1, NPIPA8, LIN28B, SYNPO2, FAM90A26, KAAG1, DASS-161H22.6, PABPC5, MKNK2P1, C21orf91, CBLN1, OTOL1,
TBC1D14, TMEM183AP1, IQSEC3, BEND4, RETNLB, RP11-494K3.2, TMEM26, CLUHP4, SYT9, CUBN, TPBGL, RP11-903H12.5, AC133551.1, LEFTY2, NOS2, CCDC74B, CA7, OR8B10P, MYCL, RAB6C-AS1, CBLN4, GABRD, SPON1, LA16C-60G3.6, ZFP90,
RNASEH1P1, ZCCHC18, TP53TG3F, ZNF423, SEMA6A, GOLM2, NXF2B, PRR23D1, RNASE4, NID1, TTLL1, ERICH6, MTURN, GPC4, RP11-89K11.1, RGS4, ASRGL1, C5orf67, IL9R, RAI2, PCSK1N, GDF7, XYLT1, KLHDC8A, MRPS6,
LARP6, NKD1, RHOXF1P1, CCT7P2, LRRC53, KIF5C, CLVS2, KAT6B, DCDC2, PRICKLE2, SLC1A7, RP11-248C1.3, CAMKV, PI15, NR5A2, GATA4, NKAIN1P1, AC010091.1, ZNF512, SSPN, IGSF22, ENPP7P5, RP11-47A17.2, USP17L20, DUXAP8,
RP11-309L24.4, SOX2, DPYSL5, TRIL, RP11-536C10.17, MAGEA4, ASXL3, DDIT4L, RP11-86K22.1, CFAP47, ERBB4, NF1P8, VSTM4, HSD3BP4, ENPP7P10, SMIM10L2A, RP11-165D20.1, CCL27, KIF1A, RP5-961K14.1, SLC30A5, ACTG1P22, FAM228A, UPK1A, NCK2,
LA16C-60H5.7, ADCY4, EFNB3, NBEAP3, MEOX2, FAM86B2, CHL1, AC243734.1, TMEM132B, TP53TG3C, PRKG1, RP11-454P7.3, RP11-364B14.3, RP11-553K23.2, CCDC181, SPMIP2, TUBB2B, RIMBP2, PTCHD3P1, SRD5A3, THBS4, FXYD6, TPTE2P1, TDH, HMX1,
BBOF1, CDC14A, SEMA3D, AC240274.1, NPTX2, AC007389.1, AC010547.9, ETNK2, GLUD2, DEFB134, HSD3B1, LMOD1, ADGRF5, ATE1OSP, ANKRD20A17P, RP11-350E12.6, ROCK1P1, SBSN, RP11-266K4.1, RP13-726E6.2, TEX26, ABCB4, TMEM191B, UGT2B7, NF1P10,
AC097374.2, RP11-748H22.1, RP11-368M16.7, LDB2, HOXD1, RP11-478C6.2, ARSL, ELOCP18, RP11-179A10.3, RP11-74M13.6, SLC18A2, NXF4, TBC1D3P1, RP6-24A23.6, TRBV11-3, RP11-1277A3.2, DPYS, PEG3, PODN, CYP4F25P, FAM166AP4, SCN3A, FOXD3, ERLEC1P1, LRRC37A12P

Transcription factor: FERD3L (Fer3 like bHLH transcription factor)
